# GOBP_REGULATION_OF_NATURAL_KILLER_CELL_PROLIFERATION

Organism: Homo sapiens
Source: MSigDB 2026.2.Hs, GO biological process

regulation of natural killer cell proliferation

Members (12):
- FCGR3A (Fc gamma receptor IIIa)
- FLT3LG (fms related receptor tyrosine kinase 3 ligand)
- HLA-E (major histocompatibility complex, class I, E)
- IL12A (interleukin 12A)
- IL12B (interleukin 12B)
- IL12RB1 (interleukin 12 receptor subunit beta 1)
- IL12RB2 (interleukin 12 receptor subunit beta 2)
- IL18 (interleukin 18)
- IL23A (interleukin 23 subunit alpha)
- IL23R (interleukin 23 receptor)
- LEP (leptin)
- PTPN22 (protein tyrosine phosphatase non-receptor type 22)

Exact source: GO:0032817
